Organism: Homo sapiens
Source: Alliance of Genome Resources disease annotations
Evidence codes: IAGP association of genotype and phenotype; IEA electronic annotation

Associated genes (1):
- GLB1 (galactosidase beta 1): implicated via orthology, IEA based on Glb1 (Mmu) | implicated, IAGP PMID:10737981; IAGP PMID:17309651

Disease: GM1 gangliosidosis
A gangliosidosis that is characterized by progressive destruction of nerve cells in the brain and spinal cord and that has material basis in mutations in the gene encoding beta-galactosidase-1 (GLB1) resulting in build up of GM1 ganglioside.
Identifier: DOID:3322
Synonyms: Beta-Galactosidase-1 (GLB1) Deficiency; beta galactosidase 1 deficiency; Beta Galactosidase 1 Deficiency Disease; beta Galactosidase Deficiency; Beta Galactosidosis; Deficiencies, GLB1
Parent terms: is a gangliosidosis
Child terms with annotated genes: GM1 gangliosidosis type 3 (1); GM1 gangliosidosis type 2 (1); GM1 gangliosidosis type 1 (1)
